Organism: Homo sapiens
Source: Enrichr library Virus-Host PPI P-HIPSTer 2020
Set type: human proteins that interact, or are predicted to interact, with a virus or viral protein
Resource: http://phipster.org/

Genes (23):
- APP (amyloid beta precursor protein)
- ARRB2 (arrestin beta 2)
- ATM (ATM serine/threonine kinase)
- BAG3 (BAG cochaperone 3)
- BRCA1 (BRCA1 DNA repair associated)
- CBX5 (chromobox 5)
- GRB2 (growth factor receptor bound protein 2)
- PKM (pyruvate kinase M1/2)
- RB1 (RB transcriptional corepressor 1)
- RBL1 (RB transcriptional corepressor like 1)
- RBL2 (RB transcriptional corepressor like 2)
- SFN (stratifin)
- SIRT1 (sirtuin 1)
- SRC (SRC proto-oncogene, non-receptor tyrosine kinase)
- STAT1 (signal transducer and activator of transcription 1)
- STAT3 (signal transducer and activator of transcription 3)
- VCP (valosin containing protein)
- YWHAB (tyrosine 3-monooxygenase/tryptophan 5-monooxygenase activation protein beta)
- YWHAE (tyrosine 3-monooxygenase/tryptophan 5-monooxygenase activation protein epsilon)
- YWHAG (tyrosine 3-monooxygenase/tryptophan 5-monooxygenase activation protein gamma)
- YWHAH (tyrosine 3-monooxygenase/tryptophan 5-monooxygenase activation protein eta)
- YWHAQ (tyrosine 3-monooxygenase/tryptophan 5-monooxygenase activation protein theta)
- YWHAZ (tyrosine 3-monooxygenase/tryptophan 5-monooxygenase activation protein zeta)

Set: Human coronavirus HKU1 nsp13 (gene: orf1ab)
